Organism: Homo sapiens
Source: Harmonizome dataset GeneRIF Biological Term Annotations
Set type: biological term
Association: gene-biological term associations from literature-supported statements describing functions of genes
Measurement: association by literature curation

Genes (29):
CRNDE, CRYAB, DERL3, HIF1A, HSPB2, KISS1, MDM2, MMP14, PDK2, PFKFB3, PFKFB4, PKM, POMT1, PRKAA1, PRKN, PTEN, RAB18, RAB3GAP1, RAB3GAP2, SIRT3, SLC16A4, SLC2A1, SOD2, SPHK1, STAT1,
TBC1D20, TP53, UCP2, WRN

Gene set: warburg
